Organism: Caenorhabditis elegans
Source: WormEnrichr library Anatomic Associations WormBase 2018
Set type: genes associated with an anatomical structure

Genes (28):
- arl-6 (ADP-ribosylation factor-like protein 6)
- ten-1 (EGF-like domain-containing protein;Teneurin-1;Tox-GHH domain-containing protein)
- ceh-13 (Homeobox protein ceh-13)
- pkd-2 (Polycystin-2)
- ldb-1 (LIM domain-binding protein 1;LIM interaction domain-containing protein)
- sop-3 (Mediator complex subunit 1;Mediator of RNA polymerase II transcription subunit 1.1)
- mab-20 (Semaphorin-2A)
- arl-13 (ADP-ribosylation factor-like protein 13B)
- mab-23 (DM domain-containing protein mab-23)
- unc-130 (Forkhead box protein unc-130)
- dmd-3 (Doublesex- and mab-3-related transcription factor dmd-3)
- osm-5 (Intraflagellar transport protein 88 homolog)
- ins-2 (putative insulin-like peptide beta-type 2)
- eat-20 (Abnormal pharyngeal pumping eat-20)
- mec-6 (Mechanosensory abnormality protein 6)
- nphp-1 (Nephrocystin-1-like protein)
- bbs-1 (BBSome complex member BBS1)
- lov-1 (Location of vulva defective 1)
- cat-2 (Biopterin-dependent aromatic amino acid hydroxylase family profile domain-containing protein;Tyrosine 3-monooxygenase)
- bbs-2 (BBSome complex member bbs-2)
- che-13 (Intraflagellar transport protein che-13)
- osm-12 (BBSome complex member bbs-7)
- bbs-8 (Tetratricopeptide repeat protein 8)
- mab-3 (Protein male abnormal 3)
- bbs-5 (BBSome complex member bbs-5)
- che-2 (WD_REPEATS_REGION domain-containing protein)
- ida-1 (Receptor-type tyrosine-protein phosphatase-like ida-1)
- mab-21 (Protein male abnormal 21)

Set: R9A(WBbt:0006858)
